Organism: Drosophila melanogaster
Source: Gene Ontology annotations
Aspect: cellular component
Evidence codes: IDA direct assay

Genes annotated directly (3):
- Cortactin (cortactin): located in, IDA PMID:25661871
- Khc (Kinesin heavy chain): located in, IDA PMID:26331244
- RhoGEF2 (Rho guanine nucleotide exchange factor 2): located in, IDA PMID:15699213

GO term: actin cap
Polarized accumulation of cytoskeletal proteins (including F-actin) and regulatory proteins in a cell. An example of this is the actin cap found in Saccharomyces cerevisiae.
Identifier: GO:0030478
Parent terms: is a cellular anatomical structure; part of cortical actin cytoskeleton
